ZNF532 (zinc finger protein 532)
Homo sapiens, ChEA3 tissue library, circulatory

Content: genes co-expressed with the factor in samples of this tissue

Co-expressed genes (300):
ZFP3, ZKSCAN8, TRIM44, WAC, DCAF10, SP1, ZNF318, CRTC3, NEK9, AGO4, DLC1, KLF11, MED13L, ZKSCAN1, KLF3, ZFPM2, EP300, TCF12, TJP1, POGZ, MARF1, SETD5, CLASP1, RFX7, BICRAL,
OTUD4, TMCC1, KMT2A, SEC24B, NFXL1, ERAP1, LATS1, SH3GLB1, TET3, CREBBP, IREB2, RC3H2, SUPT20H, TNKS, HIVEP1, GATAD1, DYM, ZBTB26, UBXN7, KDM2A, TTBK2, ZMYM4, SOS1, CGGBP1, WDR19,
ZNF507, PARP6, MLLT10, CCSER2, RERE, SRRM2, RNF111, NR2C2, PABIR1, NSD1, CDK19, PHC1, ZMYM2, HECTD2, ZNF704, BMPR2, TBCEL, MEF2A, KDM3A, QKI, ANKRD17, ZNF609, KLHDC10, AFF4, PUM2,
DDHD2, FBXL7, BLTP3A, RABGAP1, ATE1, KAT6B, FILIP1L, DNAJC18, CAMSAP2, DENND5B, FOXJ3, GNAQ, ZMYND11, KLF7, STX16, WASL, DPY19L3, ATF7, RBM33, RPRD2, XAF1, LRRC37A16P, NCOA1, MYLK4, SEPTIN4,
EIF2AK2, ZNF621, PPP2R3A, ZNF790, RAB30, GOSR1, GAB1, ATP11A, MED13, SBF2, PRDM2, PAN2, TNRC6A, MBTD1, RBM43, SEPSECS, SH3D19, AFF1, N4BP1, GSK3B, TRANK1, SCMH1, PAK2, ABI2, FNTA,
ATXN1L, PEAK1, SRPK2, RBFOX2, GLI3, IFIT1B, ATXN2, RNF146, TNKS2, WNK1, NCBP3, RAB6A, RGPD6, NID1, FCHSD2, EPB41L4A, PJA2, RCOR3, WWC2, ZCCHC14, KLF12, AEBP2, GOLGA8N, AVL9, GPATCH8,
KMT2D, AKT3, RNF38, SYNRG, ZNF24, MRTFB, ZKSCAN2, HECTD4, CBL, KMT5B, PIAS1, ZFP28, ZNF449, ARHGEF12, GOLGA8J, CPEB3, SMAD9, SCAF8, LRIG2, AGL, RB1, VEZF1, MYO15B, UBN2, RAB11FIP1P1,
FOXN3, ABLIM1, TLCD5, ARHGEF10, STK38L, EIF4EBP2, MSL2, STOM, RAB9B, TIA1, USP32P1, TMEM245, DYRK1A, ANKHD1-EIF4EBP3, MTA3, ZNF84, SIPA1L2, PPFIBP1, EPM2AIP1, AFDN, HERC2P9, SIN3A, ATXN1, FHIP2A, MYO9A,
NSD3, FOSL2, NPHP3, PER3, PBX1, GUCY2C, DCTN4, FNDC3A, ZFP90, RAPGEF2, SLF2, CHIC1, KIAA1143, STRN, CREB1, MX2, SMAD4, ARHGEF9, CCDC149, NCOA6, ZC3H7A, KHDC4, RIC1, GTF2I, KDM6A,
SPEN, ATF7IP, GAB2, PCNX1, ZNF501, ELK4, KIF13A, NHLRC2, EFCAB14, PPP1R12B, TTC17, SLC33A1, TSC1, NFAT5, KDM5D, KANSL1L, TAF1, DPP8, TANC1, MON2, MSL1, NFX1, CEP112, NIPAL2, ZYG11B,
SOS2, GARNL3, ZNF12, SF3B1, RASA1, RNF152, MTND1P16, DNAAF9, SESTD1, PPP1R3B, ZNF510, PHF12, RCAN2, USP49, TTC7B, TMEM260, DDX60L, EIF4E3, GAB3, RIMKLB, IRAK4, CDC42BPA, BAZ2B, PLEKHA1, DDX17,
PDLIM5, PKN2, KDM3B, USP32, ZSCAN30, RANP4, LEPROT, RFX3, LRCH3, WSB1, NFIB, ERC1, ZBTB34, PRKY, NPIPA1, RP11-213G2.3, AFF3, CHD9, VPS54, HSD3BP4, LGALS8, CREB3L2, CLOCK, AP000857.2, CCNI
